GO term: D-aminoacyl-tRNA deacylase activity
Species: Xenopus tropicalis
Database: Gene Ontology annotations
Description: Catalysis of the reaction: a D-aminoacyl-tRNA + H2O = a D-alpha-amino acid + a tRNA + H+.  Removal of a D-amino acid from a charged tRNA.
Identifier: GO:0051499
Parent terms: is a aminoacyl-tRNA deacylase activity
Child terms with annotated genes: D-tyrosyl-tRNA(Tyr) deacylase activity (2)
Aspect: molecular function
Evidence codes: IEA electronic annotation

Genes annotated directly (2):
- dtd2 (D-tyrosyl-tRNA deacylase 2 (putative)): enables, IEA
- dtd1 (D-aminoacyl-tRNA deacylase 1): enables, IEA
